Organism: Homo sapiens
Source: ChEA3 tissue library, innate immunity
Content: genes co-expressed with the factor in samples of this tissue

Co-expressed genes (300):
SCN2B, MC2R, SLC4A5, PDE10A, MECOM, RP11-814E24.1, KSR2, NAV3, AC156455.2, HLA-V, TCF21, SRRM4, GOLGA6L22, OR9Q1, ANXA8L1, GEMIN6, MROH7, MARVELD3, KDELR1, CDC27P1, RP11-492I2.1, RP11-93O17.2, NRN1, AC073065.3, RP11-229P13.2,
REXO1L1P, IRAK1BP1, DNAI4, CDH19, NHERF2, SAG, GJD2, CFAP74, CLDN4, OLA1P2, PPIAL4G, PGM5P2, AC006509.7, HAS2, AGXT2, CTC-431G16.3, NMD3, DCD, RP11-24B13.2, FAM107A, PIPSL, H4C15, RIC8B, ZNF280B, MAB21L3,
RP11-578F21.4, SRGAP1, RP11-324H7.1, NAALADL2, CHST12, SPP2, IGSF9, TTC19, COL8A1, CPEB1, SIX3, PCDHB1, CDIN1, AC004386.4, LETM1, EYA1, HNRNPA1P54, KCNJ6, CRPPA, MYLK3, RNF152, DLGAP2, EXPH5, SCYL3, CHST6,
PLAG1, CR392000.1, NEUROD1, GALNT9, SPINK9, MCF2L2, TTLL5, AC079355.1, RP5-994D16.11, ARID5B, SPATA17, EEF1A1P31, VN1R79P, TMEM220, ANKS1B, SLC4A1, PLA2R1, OSBPL6, CDY1B, PRRT2, KRT26, CYP3A5, SLC13A5, AC073551.1, AC008914.1,
SCRG1, DEPDC4, RP11-629F19.1, MGAT4C, RPS6KA5, HEPACAM, DIP2C-AS1, ZNF527, ZC3H8, GS1-388B5.4, RIMS2, DRC11, GOLGA6L2, ARHGEF26, PGBD4, PNPT1P2, ZBTB8B, BMPR1B, PLD5, VWDE, MRPS16P3, PCDHA5, SLC24A2, GSTO2, AC008132.13,
SKINT1L, TMPRSS4, SLC9A4, AGO2, FAM197Y8, ETFBKMT, CA5A, CTD-2014N11.3, DPP6, RP11-350O14.18, UBXN6, THAP12P4, PRKAR2A, METTL21A, AL023875.1, ATAD3C, RAD54L2, CLDN11, MTND2P7, CMB9-22P13.1, TBC1D8B, ZNF462, ASB3, NEK5, CTD-2062F14.2,
MTCO3P4, RP5-928E24.4, RP11-484L7.1, YPEL5P3, RP11-111M22.2, FBXL18, SHISA2, CEP41, NPFFR1, BTBD9, MTND2P4, TOGARAM2, ERBB3, RP11-38O23.4, OR4K12P, SLC35G3, FRK, ZNF66, RBMX2P5, HMGB1P47, SLC35G5, UNC93A, RP11-439M15.1, FAM124A, ZNF835,
WDR31, U2AF1L4, LIPH, GCNT3, SULT1B1, OR51C1, CCBE1, MINAR2, ZBTB25, FLRT2, WFDC1, ZNF397, CGB2, MRPS23, KLHL30, MTCO1P1, SENP5, Z97634.3, GRAMD4P3, GAGE13, RPS3AP46, GABBR2, OR7E83P, ABCC9, AC078974.2,
GPLD1, TMEM144, MARVELD2, ADAMTSL3, AC109486.1, ZNF26, FGF13, GDPGP1, ADAM32, COL28A1, MS4A2, FAM120C, PIWIL3, TMTC3, FGF8, FAM221A, TMEM212, RP11-354K4.1, RP11-307A17.2, FANCD2, ZNF688, RASEF, NFYAP1, RNF215, GRM2,
POTEC, CNDP1, GRM6, PPM1K, USP17L11, WDR93, AC008565.1, GUSBP3, CT45A8, AC009060.1, CNKSR3, RP11-44I10.5, RIT1, ZNHIT1, RILPL1, COG8, SLC35A3, NAP1L6P, KRT24, BP-2171C21.2, GOLGA6L6, KLRD1, ATP6V0A4, LRRC74BNL, SHH,
CIBAR1P2, RP11-465I4.3, ZNF546, FEM1AP3, OR4G1P, GYG2P1, AGBL4, RP11-652G5.1, ZNF268, RP11-628J14.1, AC133551.1, ALG14, TP53TG3F, AGGF1P9, SYT14, CTD-2526A2.6, OR6C3, DAZ4, MYO15A, ZNF829, RBM22P2, GSDMB, HERC2P8, TRIM72, ZIK1P1,
PTPN14, KCNE4, SLC3A1, MGA, TRIML2, PKD1L2, CFAP69, HERC2P5, GLIPR1L2, ZNF442, PRSS27, KLK2, CTD-2230M5.1, HTN1, ZBTB8A, OR8I1P, TRIM73, LIX1, CCDC169, RP1-43O17.2, RP11-536C10.14, CYCTP, KRT15, RP11-113I24.1, RP11-707M1.1

Transcription factor: HOXB13 (homeobox B13)
